# secondary metabolic process (GO:0019748)

Organism: Mus musculus
Source: miEAA, GO Annotations indirect mature

microRNAs (12):
mmu-miR-804 mmu-miR-677-5p mmu-miR-297c-5p mmu-miR-1933-3p mmu-miR-7a-5p mmu-miR-7b-5p mmu-miR-667-3p mmu-miR-1927 mmu-miR-3470a mmu-miR-297b-5p mmu-miR-668-3p mmu-miR-297a-5p
